Organism: Canis lupus familiaris
Source: Gene Ontology annotations
Aspect: biological process
Evidence codes: IBA biological aspect of ancestor; IEA electronic annotation; ISS sequence or structural similarity

Genes annotated directly (2):
- LZTFL1 (leucine zipper transcription factor like 1): involved in, IBA; IEA
- GDI2 (GDP dissociation inhibitor 2): involved in, ISS

Further genes annotated to more specific terms (2):
- IFT27 (intraflagellar transport 27)
- GRK2 (G protein-coupled receptor kinase 2)

GO term: negative regulation of protein localization to cilium
Any process that stops, prevents or reduces the frequency, rate or extent of protein localization to cilium.
Identifier: GO:1903565
Synonyms: down regulation of protein localization to cilium; down-regulation of protein localization to cilium; downregulation of protein localization to cilium
Parent terms: is a regulation of protein localization to cilium; is a negative regulation of protein localization
Regulates: negatively regulates protein localization to cilium
Child terms with annotated genes: negative regulation of protein localization to ciliary membrane (3)
